cfa-miR-381
Canis lupus familiaris, miRDB v6.0

Method: targets predicted by MirTarget, scored from 50 to 100; a score above 80 is most likely real

Predicted targets, score 80 to 90 (100):
- CETN2 (centrin 2)
- AHR (aryl hydrocarbon receptor)
- MFNG (MFNG O-fucosylpeptide 3-beta-N-acetylglucosaminyltransferase)
- NEUROD1 (neuronal differentiation 1)
- PTPRE (protein tyrosine phosphatase receptor type E)
- CUL4B (cullin 4B)
- CLCF1 (cardiotrophin like cytokine factor 1)
- APP (amyloid beta precursor protein)
- ACBD5 (acyl-CoA binding domain containing 5)
- MIER1 (MIER1 transcriptional regulator)
- PAN3 (poly(A) specific ribonuclease subunit PAN3)
- ARIH1 (ariadne RBR E3 ubiquitin protein ligase 1)
- MOXD1 (monooxygenase DBH like 1)
- PAFAH1B1 (platelet activating factor acetylhydrolase 1b regulatory subunit 1)
- CNOT2 (CCR4-NOT transcription complex subunit 2)
- NEDD9 (neural precursor cell expressed, developmentally down-regulated 9)
- MITF (melanocyte inducing transcription factor)
- DVL2 (dishevelled segment polarity protein 2)
- GTF3C3 (general transcription factor IIIC subunit 3)
- RAP2C (RAP2C, member of RAS oncogene family)
- BTF3L4 (basic transcription factor 3 like 4)
- BTBD7 (BTB domain containing 7)
- ZBTB14 (zinc finger and BTB domain containing 14)
- SLAIN2 (SLAIN motif family member 2)
- PPP1R14C (protein phosphatase 1 regulatory inhibitor subunit 14C)
- JADE2 (jade family PHD finger 2)
- NFYB (nuclear transcription factor Y subunit beta)
- FBXO45 (F-box protein 45)
- F2RL2 (coagulation factor II thrombin receptor like 2)
- PDLIM5 (PDZ and LIM domain 5)
- H2BC7 (H2B clustered histone 7)
- OPA1 (OPA1 mitochondrial dynamin like GTPase)
- DAAM2 (dishevelled associated activator of morphogenesis 2)
- CHD2 (chromodomain helicase DNA binding protein 2)
- SENP7 (SUMO specific peptidase 7)
- JPH3 (junctophilin 3)
- TECTB (tectorin beta)
- ZBTB22 (zinc finger and BTB domain containing 22)
- UBAP2L (ubiquitin associated protein 2 like)
- SEMA3C (semaphorin 3C)
- PCDH8 (protocadherin 8)
- HOXA9 (homeobox A9)
- PI15 (peptidase inhibitor 15)
- STARD7 (StAR related lipid transfer domain containing 7)
- TMEM39A (transmembrane protein 39A)
- FBXO43 (F-box protein 43)
- F3 (coagulation factor III, tissue factor)
- GIGYF2 (GRB10 interacting GYF protein 2)
- MBLAC2 (metallo-beta-lactamase domain containing 2)
- NUFIP2 (nuclear FMR1 interacting protein 2)
- CRK (CRK proto-oncogene, adaptor protein)
- POLR2K (RNA polymerase II, I and III subunit K)
- ST8SIA3 (ST8 alpha-N-acetyl-neuraminide alpha-2,8-sialyltransferase 3)
- USP25 (ubiquitin specific peptidase 25)
- EDEM3 (ER degradation enhancing alpha-mannosidase like protein 3)
- ITGA6 (integrin subunit alpha 6)
- PAXBP1 (PAX3 and PAX7 binding protein 1)
- SPPL3 (signal peptide peptidase like 3)
- IQSEC2 (IQ motif and Sec7 domain ArfGEF 2)
- ZNF521 (zinc finger protein 521)
- SENP6 (SUMO specific peptidase 6)
- GPR158 (G protein-coupled receptor 158)
- MORF4L2 (mortality factor 4 like 2)
- EPB41L1 (erythrocyte membrane protein band 4.1 like 1)
- MED14 (mediator complex subunit 14)
- TP53BP1 (tumor protein p53 binding protein 1)
- EIF4A2 (eukaryotic translation initiation factor 4A2)
- EIF4ENIF1 (eukaryotic translation initiation factor 4E nuclear import factor 1)
- GFRA1 (GDNF family receptor alpha 1)
- XPO7 (exportin 7)
- PLEKHG5 (pleckstrin homology and RhoGEF domain containing G5)
- ZNF829 (zinc finger protein 829)
- FBXO34 (F-box protein 34)
- YY1 (YY1 transcription factor)
- CDCA3 (cell division cycle associated 3)
- GDAP2 (ganglioside induced differentiation associated protein 2)
- SYNCRIP (synaptotagmin binding cytoplasmic RNA interacting protein)
- ITCH (itchy E3 ubiquitin protein ligase)
- CLDN8 (claudin 8)
- DLC1 (DLC1 Rho GTPase activating protein)
- LRRCC1 (leucine rich repeat and coiled-coil centrosomal protein 1)
- FAM117A (family with sequence similarity 117 member A)
- RAB11FIP2 (RAB11 family interacting protein 2)
- VCPIP1 (valosin containing protein interacting protein 1)
- MPHOSPH9 (M-phase phosphoprotein 9)
- CWC22 (CWC22 spliceosome associated protein homolog)
- MAMDC2 (MAM domain containing 2)
- SASH1 (SAM and SH3 domain containing 1)
- SLMAP (sarcolemma associated protein)
- CLPX (caseinolytic mitochondrial matrix peptidase chaperone subunit X)
- NFKBIA (NFKB inhibitor alpha)
- CDH20 (cadherin 20)
- KLF3 (KLF transcription factor 3)
- SH3PXD2A (SH3 and PX domains 2A)
- CEP76 (centrosomal protein 76)
- EPC1 (enhancer of polycomb homolog 1)
- SH3BP5 (SH3 domain binding protein 5)
- TAOK1 (TAO kinase 1)
- GP1BA (glycoprotein Ib platelet subunit alpha)
- ATRN (attractin)

Predicted targets, score 90 to 100 (67):
CD86, ATAD5, IKZF2, ANO4, CNOT7, MAP3K8, GRHL3, SNAPC1, DCUN1D4, HBP1, CBX5, MTSS1, TRIM63, SPRED1, CACNB2, VEZF1, GPC3, NEXMIF, SELENOK, PDAP1, GTF2I, PPP4R3B, NR5A2, ELOVL7, DNAJC27,
ABI1, PTP4A1, PUM2, ZBTB18, GRM8, HNRNPR, WIPI1, PNRC1, LZTS2, GAPVD1, SNX14, POGLUT3, DCAF12, NBEA, LRRC4, PPP1R15B, KHDRBS2, MARCHF6, ARID4B, SEPHS1, HERC3, WEE1, KALRN, RNF144A, SEC24A,
LRP6, UBN1, KCNH5, GOLGA1, SCAND3, RICTOR, TRPM7, TET2, GORASP2, ARHGEF33, JPH1, NUDT4, CRISPLD1, TBC1D15, GPC6, WWC1, MYH10

Transcript models since retired from RefSeq, score 80 or more (343):
XM_003435468 XM_003435469 XM_003639154 XM_003639813 XM_003639985 XM_005615505 XM_005615506 XM_005615530 XM_005615681 XM_005616833 XM_005616979 XM_005616980 XM_005617089 XM_005617335 XM_005617424 XM_005618393 XM_005618605 XM_005618606 XM_005618607 XM_005618608 XM_005618609 XM_005618610 XM_005618898 XM_005618899 XM_005620188
XM_005620189 XM_005620193 XM_005620194 XM_005620195 XM_005620461 XM_005620462 XM_005621318 XM_005621786 XM_005622093 XM_005622277 XM_005622793 XM_005622794 XM_005622795 XM_005623203 XM_005623424 XM_005623479 XM_005623718 XM_005623750 XM_005623751 XM_005623752 XM_005623887 XM_005623915 XM_005623935 XM_005624629 XM_005625370
XM_005625371 XM_005625601 XM_005625602 XM_005626115 XM_005626549 XM_005626996 XM_005627034 XM_005627035 XM_005627037 XM_005627039 XM_005627826 XM_005628183 XM_005628184 XM_005628742 XM_005628787 XM_005628813 XM_005628814 XM_005628815 XM_005628817 XM_005628820 XM_005628857 XM_005628994 XM_005628995 XM_005630097 XM_005630098
XM_005630168 XM_005630673 XM_005631505 XM_005632016 XM_005632017 XM_005632018 XM_005632019 XM_005633757 XM_005633847 XM_005634150 XM_005634847 XM_005635468 XM_005635783 XM_005635784 XM_005635857 XM_005635858 XM_005636470 XM_005636471 XM_005636472 XM_005636473 XM_005637108 XM_005637186 XM_005637762 XM_005637851 XM_005637931
XM_005638057 XM_005638175 XM_005638338 XM_005639202 XM_005639206 XM_005639207 XM_005639210 XM_005639422 XM_005639423 XM_005639424 XM_005639576 XM_005639577 XM_005639578 XM_005639579 XM_005639580 XM_005639668 XM_005639910 XM_005639911 XM_005640372 XM_005640373 XM_005640374 XM_005640615 XM_005640935 XM_005641507 XM_005641817
XM_005641994 XM_014106444 XM_014106563 XM_014106564 XM_014106568 XM_014106579 XM_014106866 XM_014106900 XM_014106947 XM_014107005 XM_014107019 XM_014107020 XM_014107021 XM_014107022 XM_014107023 XM_014107024 XM_014107025 XM_014107027 XM_014107028 XM_014107029 XM_014107030 XM_014107031 XM_014107032 XM_014107033 XM_014107375
XM_014107537 XM_014107538 XM_014107539 XM_014107540 XM_014107909 XM_014107910 XM_014107911 XM_014107977 XM_014107978 XM_014108309 XM_014108337 XM_014108399 XM_014108662 XM_014108765 XM_014108893 XM_014108912 XM_014108913 XM_014108972 XM_014108973 XM_014108974 XM_014108983 XM_014109096 XM_014109167 XM_014109296 XM_014109324
XM_014109398 XM_014109399 XM_014109401 XM_014109528 XM_014109914 XM_014110136 XM_014110138 XM_014110275 XM_014110301 XM_014110313 XM_014110316 XM_014110604 XM_014110691 XM_014110692 XM_014110828 XM_014110832 XM_014110833 XM_014110834 XM_014110835 XM_014110836 XM_014110844 XM_014110849 XM_014110851 XM_014111087 XM_014111089
XM_014111090 XM_014111091 XM_014111706 XM_014111856 XM_014111857 XM_014112633 XM_014112634 XM_014112820 XM_014112821 XM_014112822 XM_014112823 XM_014112830 XM_014112833 XM_014113124 XM_014113126 XM_014113128 XM_014113518 XM_014113594 XM_014113596 XM_014113678 XM_014113679 XM_014113681 XM_014113683 XM_014113684 XM_014113685
XM_014114456 XM_014114464 XM_014114645 XM_014114753 XM_014115137 XM_014115138 XM_014115139 XM_014115140 XM_014115393 XM_014115394 XM_014115395 XM_014115396 XM_014115397 XM_014115398 XM_014115399 XM_014115493 XM_014115545 XM_014115597 XM_014115665 XM_014115956 XM_014116634 XM_014116681 XM_014116683 XM_014116684 XM_014117060
XM_014117062 XM_014117064 XM_014117069 XM_014117114 XM_014117117 XM_014117171 XM_014117172 XM_014117173 XM_014117174 XM_014117175 XM_014117176 XM_014117177 XM_014117178 XM_014117179 XM_014117180 XM_014117181 XM_014117553 XM_014117998 XM_014118027 XM_014118028 XM_014118510 XM_014118799 XM_014118800 XM_014118801 XM_014119177
XM_014119408 XM_014119409 XM_014119410 XM_014119419 XM_014119420 XM_014119421 XM_014119422 XM_014119423 XM_014119424 XM_014119425 XM_014119448 XM_014119450 XM_014119628 XM_014119630 XM_014119631 XM_014119673 XM_014119674 XM_014119676 XM_014119677 XM_014119679 XM_014120001 XM_014120339 XM_014120340 XM_014120341 XM_014121285
XM_014121286 XM_014121287 XM_014121543 XM_014122058 XM_014122059 XM_014122060 XM_014122062 XM_014122063 XM_014122065 XM_014122066 XM_014122067 XM_014122068 XM_014122072 XM_014122073 XM_014122074 XM_014122101 XM_014122200 XM_014122736 XM_531833 XM_533391 XM_534592 XM_535225 XM_535608 XM_536248 XM_537186
XM_537472 XM_538904 XM_539311 XM_539936 XM_543764 XM_543825 XM_543975 XM_544246 XM_547497 XM_548883 XM_846955 XM_847331 XM_848216 XM_849416 XM_853562 XM_856322 XM_859725 XM_859741
